Golgi to vacuole transport
Rattus norvegicus, Gene Ontology annotations

The directed movement of substances from the Golgi to the vacuole.

Identifier: GO:0006896
Synonyms: Golgi to vacuole vesicle-mediated transport
Parent terms: is a post-Golgi vesicle-mediated transport; is a vacuolar transport
Child terms with annotated genes: Golgi to lysosome transport (13)
Aspect: biological process
Evidence codes: IBA biological aspect of ancestor; IEA electronic annotation

Genes annotated directly (3):
- Ap3s1 (adaptor related protein complex 3 subunit sigma 1): involved in, IEA
- Ap3s2 (adaptor related protein complex 3 subunit sigma 2): involved in, IEA
- ENSRNOG00000062839: involved in, IEA

Genes annotated directly: involved in, IBA (8):
Ap3m1 Vti1a Ap3m2 Ap1m2 Ap2m1 Ap1m1 Vti1b Ap3d1

Further genes annotated to more specific terms (13):
- Igf2r (insulin-like growth factor 2 receptor)
- Rbsn (rabenosyn, RAB effector)
- Ccdc91 (coiled-coil domain containing 91)
- Ankfy1 (ankyrin repeat and FYVE domain containing 1)
- Lamp1 (lysosome associated membrane protein 1)
- Ap4m1 (adaptor related protein complex 4 subunit mu 1)
- Cln3 (CLN3 lysosomal/endosomal transmembrane protein, battenin)
- Gak (cyclin G associated kinase)
- Sort1 (sortilin 1)
- Ehd3 (EH-domain containing 3)
- Laptm5 (lysosomal protein transmembrane 5)
- M6pr (mannose-6-phosphate receptor, cation dependent)
- Ap1g1 (adaptor related protein complex 1 subunit gamma 1)
